microRNA set: GO0004842 ubiquitin protein ligase activity
Species: Rattus norvegicus
Database: miEAA, miRWalk GO mature

microRNAs (4):
- rno-miR-199a-5p
- rno-miR-21-5p
- rno-miR-23a-3p
- rno-miR-27a-3p
